caudal vein plexus
Danio rerio, FishEnrichr library Phenotype GeneRIF Predicted zscore

Set type: genes predicted for the term from their co-expression with genes already linked to it

Genes (88):
- ackr3b (atypical chemokine receptor 3b)
- amotl2a (angiomotin like 2a)
- aqp1a.1 (aquaporin 1 (Colton blood group) a, tandem duplicate 1)
- atoh8 (atonal bHLH transcription factor 8)
- boc (BOC cell adhesion associated, oncogene regulated)
- cav1 (caveolin 1)
- ccdc80 (coiled-coil domain containing 80)
- cdh2 (cadherin 2, type 1, N-cadherin (neuronal))
- cdh5 (cadherin 5)
- cdon (cell adhesion associated, oncogene regulated)
- cldn5a (claudin 5a)
- cldne (claudin e)
- cnn2 (calponin 2)
- col18a1a (collagen type XVIII alpha 1 chain a)
- cxcl12b (C-X-C motif chemokine ligand 12b)
- cyp26b1 (cytochrome P450 family 26 subfamily B member 1)
- dla (deltaA)
- dlc (deltaC)
- dlx4b (distal-less homeobox 4b)
- dlx5a (distal-less homeobox 5a)
- dusp6 (dual specificity phosphatase 6)
- ebf2 (EBF transcription factor 2)
- edn1 (endothelin 1)
- ednraa (endothelin receptor type Aa)
- efnb2b (ephrin B2b)
- egf (epidermal growth factor)
- entpd5a (ectonucleoside triphosphate diphosphohydrolase 5a)
- ephb4b (eph receptor B4b)
- esama (endothelial cell adhesion molecule a)
- etsrp (ETS1-related protein)
- fgfr2 (fibroblast growth factor receptor 2)
- flt1 (fms related receptor tyrosine kinase 1)
- flt4 (fms related receptor tyrosine kinase 4)
- foxc1a (forkhead box C1a)
- foxc1b (forkhead box C1b)
- frem1b (Fras1 related extracellular matrix 1b)
- fzd2 (frizzled class receptor 2)
- fzd7a (frizzled class receptor 7a)
- gas6 (growth arrest specific 6)
- gli2a (GLI family zinc finger 2a)
- gpc4 (glypican 4)
- hes1 (hes family bHLH transcription factor 1)
- hey1 (hes related family bHLH transcription factor with YRPW motif 1)
- hey2 (hes related family bHLH transcription factor with YRPW motif 2)
- igf2b (insulin like growth factor 2b)
- ihhb (Indian hedgehog signaling molecule b)
- jam3b (junctional adhesion molecule 3b)
- kdrl (kinase insert domain receptor like)
- klf6a (KLF transcription factor 6a)
- krt8 (keratin 8)
- lama5 (laminin subunit alpha 5)
- lfng (LFNG O-fucosylpeptide 3-beta-N-acetylglucosaminyltransferase)
- loxl3b (lysyl oxidase like 3b)
- mdka (midkine a)
- meis1b (Meis homeobox 1 b)
- mespbb (mesoderm posterior bb)
- net1 (neuroepithelial cell transforming 1)
- notch1b (notch receptor 1b)
- notch3 (notch receptor 3)
- nr2f2 (nuclear receptor subfamily 2, group F, member 2)
- nrarpa (NOTCH regulated ankyrin repeat protein a)
- pard6gb (par-6 family cell polarity regulator gamma b)
- pax9 (paired box 9)
- pcdh18b (protocadherin 18b)
- pdgfra (platelet-derived growth factor receptor, alpha polypeptide)
- plod1a (procollagen-lysine, 2-oxoglutarate 5-dioxygenase 1a)
- rasl11b (RAS-like, family 11, member B)
- s1pr1 (sphingosine-1-phosphate receptor 1)
- sdc2 (syndecan 2)
- sele (selectin E)
- serpinh1b (serpin peptidase inhibitor, clade H (heat shock protein 47), member 1b)
- sfrp5 (secreted frizzled-related protein 5)
- shha (sonic hedgehog signaling molecule a)
- shhb (sonic hedgehog signaling molecule b)
- slit3 (slit homolog 3 (Drosophila))
- smad1 (SMAD family member 1)
- sox18 (SRY-box transcription factor 18)
- sox7 (SRY-box transcription factor 7)
- sparc (secreted protein, acidic, cysteine-rich (osteonectin))
- spry4 (sprouty homolog 4 (Drosophila))
- stab2 (stabilin 2)
- tbx2b (T-box transcription factor 2b)
- tfap2a (transcription factor AP-2 alpha)
- tgfb3 (transforming growth factor, beta 3)
- tie1 (tyrosine kinase with immunoglobulin-like and EGF-like domains 1)
- tmem88a (transmembrane protein 88 a)
- wls (Wnt ligand secretion mediator)
- znf503 (zinc finger protein 503)
